Organism: Caenorhabditis elegans
Source: Alliance of Genome Resources disease annotations
Evidence codes: IEA electronic annotation

Associated genes (9):
- D2030.2 (ATP-dependent Clp protease ATP-binding subunit clpX-like, mitochondrial): implicated via orthology, IEA based on CLPX (Hsa)
- fecl-1 (FErroChelatase-Like): implicated via orthology, IEA based on FECH (Hsa), Fech (Mmu)
- K07A3.3 (ATP-dependent Clp protease ATP-binding subunit clpX-like, mitochondrial): implicated via orthology, IEA based on CLPX (Hsa)
- T25B9.1 (Aminotransferase class I/classII large domain-containing protein): implicated via orthology, IEA based on HEM1 (Sce)
- wht-1 (ABC transporter ATP-binding protein/permease wht-1): implicated via orthology, IEA based on Abcg2 (Mmu)
- wht-2 (ABC transporter domain-containing protein): implicated via orthology, IEA based on Abcg2 (Mmu)
- wht-4 (ABC transporter domain-containing protein): implicated via orthology, IEA based on Abcg2 (Mmu)
- wht-5 (ABC transporter domain-containing protein): implicated via orthology, IEA based on Abcg2 (Mmu)
- wht-7 (ABC transporter domain-containing protein): implicated via orthology, IEA based on Abcg2 (Mmu)

Disease: erythropoietic protoporphyria
An acute porphyria characterized by a deficiency in the enzyme ferrochelatase, leading to abnormally high levels of protoporphyrin in the tissue.
Identifier: DOID:13270
Synonyms: EPP; erythrohepatic protoporphyria; erythropoietic protoporphyrias; Ferrochelatase Deficiencies; Ferrochelatase Deficiency; Heme Synthetase Deficiencies
Parent terms: is a acute porphyria; is a Hepatic Porphyrias
